Set: LFQ LD POD1 5
Species: Homo sapiens
Database: Enrichr library Enrichr Users Contributed Lists 2020
Set type: gene lists contributed by users
Resource: https://maayanlab.cloud/Enrichr

Down-regulated or lower (295):
PTPN1, XPO7, HSD17B11, IPO9, SEC16A, LZTFL1, PDXDC1, VAT1, BCAS2, SMS, PRKAR2A, SF3B2, AP3S1, OGFR, CBX3, RAB14, SLC1A5, FXR2, APOC1, AK3, ACBD3, CDC5L, CUL3, RHOT2, ACSL4,
BMS1, MCM6, ZMPSTE24, S100A10, SENP3, UBAP2L, EIF4H, SRSF7, SNAP23, TFG, PDXK, AGPS, TPMT, DDX6, LMNB2, TTC19, TARS2, NOP10, LSM8, SSR4, GLB1, WDR75, NIPSNAP1, TPM4, ANKHD1-EIF4EBP3,
FANCI, SRPRB, ITGA3, AAAS, DNAJB1, PMPCA, TRMT1, LUC7L, HINT1, MAOB, CBR1, BCAM, PUS7, TPM1, ZC3H15, TMED5, POLDIP2, EPB41L2, STAG2, RAB6D, BOLA2B, AK4, SH3BGRL, MARCKS, ESYT1,
CLIC4, ARCN1, APOE, SRPK1, RBM25, RPL8, MRPL46, LYPLAL1, MTCH2, ME2, PALLD, STOML2, SLTM, RPAP3, APPL1, TSLIG3A, SRI, MRPL16, UBE2L3, IWS1, LRRC47, MRPL24, TRMT5, FAM120A, EPN1,
STT3A, KLC2, UBA3, LRBA, DNAJC8, PPIF, CPNE1, SAR1A, RPL36, HNRNPUL1, UBE2G1, RBM4B, RAB6C, RPL34, UHRF1, GRWD1, HEXIM1, ENOPH1, BPHL, RBM12B, CRKL, AP2A2, GOLGB1, AKR7A2, SPTLC1,
SH3GLB2, MBNL1, UBE2L5, NSUN5P2, SMC2, MAD2L1, UTP15, NDUFV2, ATP13A1, NUP205, NES, SIN3A, GSS, NDUFA6, MSTO1, POLD1, TBL1XR1, RAB6A, ANKRD17, STOM, RCN2, SUPT6H, CDC37, SEC23B, GTPBP1,
NUP160, ITGB4, ISOC1, PTCD3, UBTF, PWP2, ACP1, MIF, MYO6, MRPS7, CPSF7, NCAPH, POLR2A, RBM39, TFRC, APOB, ANPEP, ROCK2, ACOT13, STK10, COL6A1, DNAJB11, ANKHD1, SRSF5, RRP15,
CRIP1, TARDBP, TSLIG3B, TMEM70, LYPLA2, AHSA1, CCDC124, PNPT1, CUL4B, TBCD, CCDC12, RPS20, NSUN5, ACIN1, AP2M1, DDX20, CAMK2G, BCAP31, DHPS, ABCC1, NCLN, PCNP, MRPS6, AKR7A3, MMAB,
ABHD14B, AKR7L, KPNA3, ACSL1, POLR2H, KLC1, STT3B, CPT2, PDHA1, SERPINB9, SMARCA5, SMARCA1, MCTS1, SART3, CMTR1, NUP107, ATAD2, FLII, AK4P3, NDUFA10, TMEM33, DDX23, EIF2S3B, WDR82, UBR5,
PFDN1, DDX41, SNRNP40, MGME1, USP11, XRCC4, STAT3, SARS2, UBR4, OCIAD1, RBM27, ATXN2L, CYB5B, ZFR, ACACA, RRP1B, UFL1, G3BP2, NDUFA12, PDXDC2P, DDX19A, SRSF2, CLTB, EML4, MOV10,
SEC23A, PRPF31, RNPEP, EIF4B, UQCRQ, PPP1R12A, BOLA2, NIT2, DDAH1, SNRPD2, SNX9, HNRNPUL2, PCMT1, EIF2S3, CAMK2D, PARN, SPTBN2, UTP6, FKBP8, HSD17B8, SNW1, NFKB2, HMGA2, SFXN3, MRPS23,
LAMTOR1, GLA, MRPL45, PPP2R2A, ETHE1, MRPS34, DDX54, BZW1, SRSF3, EPHA2, LUC7L3, MRPL39, HMGB3, SRSF10, LIG1, BSG, PLIN2, PPHLN1, MCM4, DST
